Organism: Homo sapiens
Source: Enrichr library Achilles fitness
Set type: genes whose shRNA knockdown changes the fitness of a cancer cell line more than in other lines
Resource: http://www.broadinstitute.org/achilles

Fitness increased (49):
- ABCD2 (ATP binding cassette subfamily D member 2)
- ALDH9A1 (aldehyde dehydrogenase 9 family member A1)
- APOBEC3G (apolipoprotein B mRNA editing enzyme catalytic subunit 3G)
- ATP2B1 (ATPase plasma membrane Ca2+ transporting 1)
- CACNB4 (calcium voltage-gated channel auxiliary subunit beta 4)
- CASP8 (caspase 8)
- CDKN1C (cyclin dependent kinase inhibitor 1C)
- CLSTN2 (calsyntenin 2)
- CSF1 (colony stimulating factor 1)
- CSNK2B (casein kinase 2 beta)
- CXCL16 (C-X-C motif chemokine ligand 16)
- CYP2R1 (cytochrome P450 family 2 subfamily R member 1)
- ELAVL1 (ELAV like RNA binding protein 1)
- FUS (FUS DNA/RNA binding protein)
- GALNTL5 (polypeptide N-acetylgalactosaminyltransferase like 5)
- GIT2 (GIT ArfGAP 2)
- GRM5 (glutamate metabotropic receptor 5)
- HAUS1 (HAUS augmin like complex subunit 1)
- HNRNPH3 (heterogeneous nuclear ribonucleoprotein H3)
- HOXC11 (homeobox C11)
- HOXD11 (homeobox D11)
- IFNA6 (interferon alpha 6)
- IFT54 (intraflagellar transport 54)
- IGFBP1 (insulin like growth factor binding protein 1)
- IL1B (interleukin 1 beta)
- KCNA6 (potassium voltage-gated channel subfamily A member 6)
- KCNE4 (potassium voltage-gated channel subfamily E regulatory subunit 4)
- METTL14 (methyltransferase 14, N6-adenosine-methyltransferase non-catalytic subunit)
- MOB3A (MOB kinase activator 3A)
- MS4A6E (membrane spanning 4-domains A6E)
- NQO1 (NAD(P)H quinone dehydrogenase 1)
- PDCD1 (programmed cell death 1)
- PPP4C (protein phosphatase 4 catalytic subunit)
- PRCP (prolylcarboxypeptidase)
- PRDX1 (peroxiredoxin 1)
- PRKN (parkin RBR E3 ubiquitin protein ligase)
- PRMT6 (protein arginine methyltransferase 6)
- RAD17 (RAD17 checkpoint clamp loader component)
- RAD23A (RAD23 nucleotide excision repair protein A)
- RXRB (retinoid X receptor beta)
- SLC15A4 (solute carrier family 15 member 4)
- SRY (sex determining region Y)
- TACC3 (transforming acidic coiled-coil containing protein 3)
- TRIP12 (thyroid hormone receptor interactor 12)
- USP40 (ubiquitin specific peptidase 40)
- YME1L1 (YME1 like 1 ATPase)
- ZFR (zinc finger RNA binding protein)
- ZNF174 (zinc finger protein 174)
- ZNF780B (zinc finger protein 780B)

Fitness decreased (73):
ADAR, KDM3B, BLOC1S1, PTPN11, SLC29A3, RPP40, SNRPB2, KMT2C, USP5, MAD2L1, MYNN, BCAP29, EIF5A, ZNF79, CTSC, EDF1, PSMD8, ZNF619, MC4R, RASGEF1C, NAA10, RPAP1, LGI1, ADGRE2, ZNF625-ZNF20,
ALDH7A1, MED1, RAB34, OR2G2, HNF1A, ALAS1, EIF5AL1, DHX30, ACOT2, THOC7, SF3B3, RHOJ, DLD, ARPC1A, PLXND1, KRTAP23-1, EIF2B3, SPATS2L, FOXM1, ARF4, SLC23A1, GPR151, SNRNP27, NFATC3, PSMC4,
POLR2B, PSMC5, BTG2, CISH, ZNF20, PCDH17, ZNF234, EIF4E, PSMB6, UBE2J1, SMC1A, SNRPA1, ERBIN, MYL12A, COPE, DHX16, STRN4, TYROBP, PIK3CA, PPP2CA, PAFAH1B1, GLT8D1, LOC100506859

Set: RT112-urinary tract
